mast cell secretory granule organization
Gallus gallus, Gene Ontology annotations

A process that is carried out at the cellular level which results in the assembly, arrangement of constituent parts, or disassembly of a secretory granule in a mast cell. A secretory granule is a small subcellular vesicle, surrounded by a membrane, that is formed from the Golgi apparatus and contains a highly concentrated protein destined for secretion.

Identifier: GO:0033364
Synonyms: mast cell secretory granule organisation
Parent terms: is a secretory granule organization
Child terms with annotated genes: protein localization to mast cell secretory granule (1)
Aspect: biological process
Evidence codes: IEA electronic annotation

Genes annotated directly (1):
- A0A8V0ZRY6: involved in, IEA
